Set: embryonic digestive tract development (GO:0048566)
Species: Caenorhabditis elegans
Database: WormEnrichr library GO Biological Process AutoRIF
Set type: genes linked to the term through PubMed papers that mention both

Genes (141):
- fbl-1 (Fibulin-1)
- daf-16 (Forkhead box protein O)
- lin-23 (F-box domain-containing protein;F-box/WD repeat-containing protein lin-23)
- mrp-4 (Multidrug resistance-associated protein 1)
- mig-6 (Papilin)
- daf-2 (Insulin-like receptor subunit beta;Protein kinase domain-containing protein;receptor protein-tyrosine kinase)
- itr-1 (Inositol 1,4,5-trisphosphate receptor itr-1)
- dpy-7 (Cuticle collagen dpy-7)
- end-1 (GATA-type domain-containing protein)
- erm-1 (Moesin/ezrin/radixin homolog 1)
- end-3 (GATA-type domain-containing protein)
- sym-4 (WD repeat-containing protein 44)
- sys-1 (Beta-catenin homolog sys-1)
- glb-1 (Globin-like protein)
- med-1 (GATA-type domain-containing protein)
- pal-1 (Homeobox protein pal-1)
- pho-1 (Intestinal acid phosphatase)
- ifb-2 (Intermediate filament protein ifb-2)
- let-413 (PDZ domain-containing protein;Protein Scribble homolog let-413)
- gas-1 (putative NADH dehydrogenase)
- pgp-2 (ABC-type xenobiotic transporter)
- cle-1 (Collagen alpha-1(XVIII) chain;Endostatin domain-containing protein;Fibronectin type-III domain-containing protein)
- tbx-35 (T-box transcription factor tbx-35)
- tat-2 (Phospholipid-transporting ATPase)
- unc-52 (Basement membrane proteoglycan;Basement membrane-specific heparan sulfate proteoglycan core protein;Ig-like domain-containing protein)
- vha-11 (V-type proton ATPase subunit C)
- hpl-1 (Chromobox protein homolog hpl-1)
- sos-1 (Son of sevenless homolog)
- dig-1 (Mesocentin)
- elt-4 (putative transcription factor elt-4)
- ssl-1 (Helicase ssl-1)
- eps-8 (SAM domain-containing protein;SH3 domain-containing protein)
- hpl-2 (Chromobox protein homolog hpl-2)
- sfa-1 (Branchpoint-bridging protein)
- dlg-1 (Disks large homolog 1)
- skn-1 (BZIP domain-containing protein;Protein skinhead-1)
- sym-3 (C2 NT-type domain-containing protein)
- sod-3 (Superoxide dismutase)
- mec-8 (RRM domain-containing protein)
- mxl-1 (Max-like protein 1)
- unc-101 (AP-1 complex subunit mu-1-I;MHD domain-containing protein)
- inx-3 (Innexin-3)
- adt-1 (A disintegrin and metalloproteinase with thrombospondin motifs adt-1;Peptidase M12B domain-containing protein)
- myo-2 (Myosin-2)
- skp-1 (mammalian SKIP (Ski interacting protein) homolog)
- unc-6 (Netrin unc-6)
- pgrn-1 (Granulins domain-containing protein)
- pha-1 (F-box domain-containing protein;FTH domain-containing protein)
- pop-1 (Protein pop-1)
- hmp-1 (Alpha-catenin-like protein hmp-1;Vinculin)
- mig-17 (Metalloprotease mig-17)
- ges-1 (Gut esterase 1)
- ced-10 (Ras-related protein ced-10)
- elt-7 (Transcription factor elt-7)
- mes-2 (Histone-lysine N-methyltransferase mes-2)
- glo-3 (Gut granule LOss)
- spc-1 (Spectrin alpha chain)
- cdh-3 (Cadherin-3)
- unc-73 (CRAL-TRIO domain-containing protein;DH domain-containing protein;Rho guanine nucleotide exchange factor 26;Triple functional domain protein)
- ooc-3 (Chloride channel CLIC-like protein 1)
- vha-1 (V-type proton ATPase 16 kDa proteolipid subunit c 1)
- crt-1 (Calreticulin)
- tps-1 (Alpha,alpha-trehalose-phosphate synthase)
- mdl-1 (Mad-like protein 1)
- hlh-8 (Twist-related protein)
- mlt-10 (Molting protein mlt-10)
- apx-1 (Anterior pharynx in excess protein 1;Delta-like protein;EGF-like domain-containing protein)
- xbp-1 (X-box-binding protein 1)
- unc-32 (V-type proton ATPase 116 kDa subunit a 1)
- nmy-1 (Myosin-11)
- icd-1 (Transcription factor BTF3 homolog)
- unc-94 (Tropomodulin)
- ooc-5 (Torsin-like protein)
- sma-1 (Spectrin beta chain)
- elt-2 (Transcription factor elt-2)
- lin-35 (Retinoblastoma-like protein homolog lin-35)
- tbx-43 (T-box domain-containing protein)
- vha-6 (V-type proton ATPase 116 kDa subunit a 3)
- mex-5 (Zinc finger protein mex-5)
- ceh-43 (Homeobox domain-containing protein;Homeobox protein ceh-43)
- pha-2 (Homeobox protein HEX homolog pha-2)
- wve-1 (WH2 domain-containing protein;Wiskott-Aldrich syndrome protein family member)
- sup-37 (C2H2-type domain-containing protein)
- ceh-22 (Homeobox domain-containing protein;Homeobox protein ceh-22)
- tam-1 (RING-type domain-containing protein)
- ubc-18 (Ubiquitin-conjugating enzyme E2 ubc-18)
- sup-35 (Regulator of microtubule dynamics protein 1)
- ari-1.1 (E3 ubiquitin-protein ligase ari-1.1)
- sdz-23 (EGF-like domain-containing protein)
- pha-4 (Defective pharyngeal development protein 4)
- sup-36 (SUPpressor)
- pie-1 (Pharynx and intestine in excess protein 1)
- vha-5 (V-type proton ATPase 116 kDa subunit a 2)
- phg-1 (Growth arrest-specific protein 1 homolog)
- elt-1 (GATA-type domain-containing protein;Transcription factor elt-1)
- chs-1 (Chitin synthase chs-1)
- pam-1 (Puromycin-sensitive aminopeptidase)
- ajm-1 (Apical junction molecule;Apical junction molecule ajm-1)
- rnt-1 (Runt-related transcription factor rnt-1)
- chs-2 (Chitin synthase chs-2;chitin synthase)
- oma-1 (CCCH-type zinc finger protein oma-1)
- cup-5 (Polycystin cation channel PKD1/PKD2 domain-containing protein)
- sup-17 (Disintegrin and metalloproteinase domain-containing protein 10 homolog)
- unc-39 (Homeobox protein unc-39)
- cpz-1 (Cathepsin Z-1)
- smg-1 (Serine/threonine-protein kinase smg-1)
- vha-7 (V-type proton ATPase 116 kDa subunit a 4)
- mel-11 (cGMP-dependent protein kinase interacting domain-containing protein)
- eng-1 (mannosyl-glycoprotein endo-beta-N-acetylglucosaminidase)
- cdc-25.1 (M-phase inducer phosphatase cdc-25.1)
- hsp-4 (Endoplasmic reticulum chaperone BiP homolog;Heat shock 70 kDa protein D)
- mex-1 (C3H1-type domain-containing protein)
- lin-26 (Transcription factor lin-26)
- rbpl-1 (E3 ubiquitin-protein ligase RBBP6)
- gex-3 (Membrane-associated protein gex-3)
- hlh-6 (Helix-loop-helix protein 6)
- ins-7 (Insulin-like peptide 7;putative insulin-like peptide beta-type 4)
- mys-1 (Histone acetyltransferase Tip60 homolog)
- unc-34 (VASP tetramerization domain-containing protein;VASP_tetra domain-containing protein;WH1 domain-containing protein)
- wee-1.1 (Membrane-associated tyrosine- and threonine-specific cdc2-inhibitory kinase wee-1.1)
- gob-1 (Trehalose-phosphatase)
- vha-4 (V-type proton ATPase 21 kDa proteolipid subunit c'')
- rrf-1 (RNA-directed RNA polymerase)
- ceh-13 (Homeobox protein ceh-13)
- cul-1 (Cullin-1)
- mes-4 (Histone-lysine N-methyltransferase mes-4)
- gex-2 (Cytoplasmic FMR1-interacting protein homolog)
- sdn-1 (Syndecan;putative syndecan)
- efl-1 (E2F/DP family winged-helix DNA-binding domain-containing protein)
- elt-3 (Transcription factor elt-3)
- htz-1 (Histone H2A.V)
- pad-2 (GDP-fucose protein O-fucosyltransferase 2)
- mat-3 (Cell division cycle protein 23 homolog)
- wrt-5 (Warthog protein 5)
- lev-11 (Levamisole resistant protein 11;Tropomyosin;Tropomyosin isoforms a/b/d/f;Tropomyosin isoforms c/e)
- sax-7 (Fibronectin type-III domain-containing protein;Neuroglian)
- mex-3 (Growth-regulating factor;K Homology domain-containing protein)
- unc-61 (Septin;Septin-type G domain-containing protein)
- unc-53 (Adapter protein unc-53;Calponin-homology (CH) domain-containing protein)
- lam-3 (Laminin subunit alpha lam-3)
- fbn-1 (EGF-like domain-containing protein)
